Sveinsson chorioretinal atrophy
Danio rerio, Alliance of Genome Resources disease annotations

An eye disease characterized by presence in the fundus of progressive bilateral retinal and choroidal atrophy leading to central vision loss that has material basis in heterozygous mutation in TEAD1 on 11p15.3.

Identifier: DOID:0111228
Synonyms: AA; atrophia areata; helicoidal peripapillary chorioretinal degeneration; helicoid peripapillary chorioretinal degeneration; HPCD; peripapillary chorioretinal degeneration, Icelandic type
Parent terms: is a corneal dystrophy; is a retinal degeneration
Evidence codes: IEA electronic annotation

Associated genes (2):
- tead1a (TEA domain family member 1a): implicated via orthology, IEA based on TEAD1 (Hsa)
- tead1b (TEA domain family member 1b): implicated via orthology, IEA based on TEAD1 (Hsa)
